GO Biological Process Annotations 2023
Organism: Homo sapiens
Source: Harmonizome
curated annotations of genes with biological processes

## positive regulation of cap-dependent translational initiation
Any process that activates or increases the frequency, rate or extent of cap-dependent translational initiation. (Gene Ontology, GO_1903676)
Genes: NCK1

## negative regulation of anion channel activity
Any process that stops, prevents, or reduces the frequency, rate, or extent of the anion channel activity. (Gene Ontology, GO_0010360)
Genes: ANO9, GOPC, LOC100533814, TCAF2

## protein maturation by copper ion transfer
The directed movement of copper (Cu) ions within a cell. (Gene Ontology, GO_0015680)
Genes: CCS

## regulation of mismatch repair
Any process that modulates the frequency, rate or extent of mismatch repair. (Gene Ontology, GO_0032423)
Genes: AXIN2, HDAC10, HMGB1, PRKCG

## regulation of interleukin-16 production
Genes: IL17A

## negative regulation of mitochondrial translation
Any process that stops, prevents, or reduces the frequency, rate or extent of the chemical reactions and pathways resulting in the formation of proteins by the translation of mRNA in a mitochondrion. (Gene Ontology, GO_0070130)
Genes: MALSU1

## CXCL12-activated CXCR4 signaling pathway
Genes: CXCR4, ENTREP1, TREM2

## plasma membrane copper ion transport
The directed movement of copper ions across the plasma membrane. (Gene Ontology, GO_0015679)
Genes: SLC31A1

## negative regulation of citrulline biosynthetic process
Any process that stops, prevents or reduces the frequency, rate or extent of citrulline biosynthetic process. (Gene Ontology, GO_1903249)
Genes: ATP2B4

## threonine metabolic process
The chemical reactions and pathways involving threonine (2-amino-3-hydroxybutyric acid), a polar, uncharged, essential amino acid found in peptide linkage in proteins. (Gene Ontology, GO_0006566)
Genes: SDS, SDSL

## nucleotide-excision repair, DNA duplex unwinding
The unwinding, or local denaturation, of the DNA duplex to create a bubble around the site of the DNA damage. (Gene Ontology, GO_0000717)
Genes: ERCC3

## regulation of viral translation
Genes: ATG12, ATG5, DHX9

## regulation of cyclase activity
Any process that modulates the frequency, rate or extent of cyclase activity. (Gene Ontology, GO_0031279)
Genes: GUCA1B, MAPK14, MAPK3, MAPK8

## positive regulation of progesterone biosynthetic process
Genes: ADM

## positive regulation of L-dopa biosynthetic process
Any process that activates or increases the frequency, rate or extent of L-dopa biosynthetic process. (Gene Ontology, GO_1903197)
Genes: PARK7

## iron import into the mitochondrion
The directed movement of iron ions into, out of or within a mitochondrion. (Gene Ontology, GO_0048250)
Genes: SLC25A28, SLC25A37

## purine ribonucleotide salvage
Genes: AMPD1, APRT, HPRT1

## atrial cardiac muscle tissue morphogenesis
The process in which the anatomical structure of cardiac atrium muscle is generated and organized. (Gene Ontology, GO_0055009)
Genes: BMP10, ENG, MYH6, NOG, PROX1

## initiation of neural tube closure
The process in which closure points are established at multiple points and along the neural rostrocaudal axis. (Gene Ontology, GO_0021993)
Genes: KDM2B

## positive regulation of podosome assembly
Any process that activates or increases the rate or extent of podosome assembly. (Gene Ontology, GO_0071803)
Genes: CAPG, CSF2, FSCN1, IL5, LCP1, TNF

## negative regulation of centriole elongation
Any process that stops, prevents or reduces the frequency, rate or extent of centriole elongation. (Gene Ontology, GO_1903723)
Genes: CCP110, CHMP2A

## positive regulation of negative chemotaxis
Any process that activates or increases the frequency, rate or extent of the directed movement of a motile cell or organism towards a lower concentration in a concentration gradient of a specific chemical. (Gene Ontology, GO_0050924)
Genes: SLIT2

## regulation of interleukin-33 production
Genes: TNF

## pentose-phosphate shunt, oxidative branch
The branch of the pentose-phosphate shunt which involves the oxidation of glucose 6-P and produces ribulose 5-P, reduced NADP+ and carbon dioxide (CO2). (Gene Ontology, GO_0009051)
Genes: G6PD, H6PD, PGD, PGLS

## manganese ion homeostasis
Genes: SLC30A10, SLC39A14, SLC39A8

## regulation of histone ubiquitination
Any process that modulates the frequency, rate or extent of the addition of a ubiquitin group to a histone protein. (Gene Ontology, GO_0033182)
Genes: UBE2N

## positive regulation of aldosterone biosynthetic process
Any process that activates or increases the frequency, rate or extent of the chemical reactions and pathways resulting in the formation of aldosterone. (Gene Ontology, GO_0032349)
Genes: BMP6, WNT4

## DNA-templated transcriptional start site selection
Genes: GTF2B

## L-lysine transmembrane transport
The directed movement of L-lysine across a membrane. (Gene Ontology, GO_1903401)
Genes: SLC25A15, SLC25A2, SLC25A29, SLC7A3

## regulation of death-inducing signaling complex assembly
Any process that modulates the frequency, rate or extent of death-inducing signaling complex assembly. (Gene Ontology, GO_1903072)
Genes: PARK7

